Organism: Homo sapiens
Source: miEAA, GO Annotations indirect mature

microRNAs (114):
hsa-miR-652-3p hsa-miR-1283 hsa-miR-34a-5p hsa-miR-595 hsa-miR-6787-3p hsa-miR-4789-3p hsa-miR-137-3p hsa-miR-4438 hsa-miR-7108-3p hsa-miR-8485 hsa-miR-6742-3p hsa-miR-448 hsa-miR-150-5p hsa-miR-4284 hsa-miR-4260 hsa-miR-324-3p hsa-miR-1-3p hsa-miR-6737-5p hsa-miR-218-5p hsa-miR-1292-3p hsa-miR-4667-5p hsa-miR-5197-5p hsa-miR-330-5p hsa-miR-4700-5p hsa-miR-548az-5p
hsa-miR-7155-5p hsa-miR-455-5p hsa-miR-326 hsa-miR-4748 hsa-miR-939-3p hsa-miR-6740-5p hsa-miR-1913 hsa-miR-4761-5p hsa-miR-6818-5p hsa-miR-6852-5p hsa-miR-216a-5p hsa-miR-4664-5p hsa-miR-466 hsa-miR-148b-3p hsa-miR-6890-3p hsa-miR-567 hsa-miR-6855-5p hsa-miR-654-5p hsa-miR-6504-3p hsa-miR-92a-2-5p hsa-miR-608 hsa-miR-26b-5p hsa-miR-3170 hsa-miR-6722-5p hsa-miR-6783-3p
hsa-miR-1343-3p hsa-miR-147a hsa-miR-1304-3p hsa-miR-4781-3p hsa-miR-3618 hsa-miR-95-5p hsa-miR-548t-5p hsa-miR-4455 hsa-miR-6882-3p hsa-miR-3667-3p hsa-miR-6887-3p hsa-miR-542-3p hsa-miR-8089 hsa-miR-637 hsa-miR-4735-3p hsa-miR-5572 hsa-miR-146a-5p hsa-miR-3159 hsa-miR-3605-3p hsa-miR-335-5p hsa-miR-574-5p hsa-miR-6747-5p hsa-miR-4643 hsa-miR-4517 hsa-miR-7151-3p
hsa-miR-6505-5p hsa-miR-6819-5p hsa-miR-450a-2-3p hsa-miR-541-3p hsa-miR-6812-5p hsa-miR-6778-3p hsa-miR-4464 hsa-miR-342-3p hsa-miR-4772-3p hsa-miR-4651 hsa-miR-619-5p hsa-let-7b-5p hsa-miR-7152-5p hsa-miR-31-5p hsa-miR-5003-5p hsa-miR-3650 hsa-miR-6769b-5p hsa-miR-6769a-5p hsa-miR-6736-3p hsa-miR-331-5p hsa-miR-18a-5p hsa-miR-4313 hsa-miR-342-5p hsa-miR-223-5p hsa-miR-636
hsa-miR-193b-5p hsa-miR-4678 hsa-miR-22-3p hsa-miR-6814-5p hsa-miR-1266-3p hsa-miR-1471 hsa-miR-6774-3p hsa-miR-6793-3p hsa-miR-297 hsa-miR-18b-5p hsa-miR-4720-3p hsa-miR-6867-5p hsa-miR-4804-3p hsa-miR-24-3p

microRNA set: hindbrain development (GO:0030902)
